scimitar syndrome
Homo sapiens, Rat Genome Database disease ontology annotations

A congenital heart disease that is characterized by partial or entire anomalous curved venous drainage of the right lung to the inferior vena cava, association with variable right lung and pulmonary artery hypoplasia, dextraposition of the heart and an anomalous systemic blood supply to the ipsilateral lung.

Identifier: DOID:4297
Synonyms: anomalous pulmonary venous return; APVR; congenital venolobar syndrome; Halasz syndrome; hypogenetic lung syndrome; mirror-image lung syndrome
Parent terms: is a congenital heart disease; is a vascular disease; is a syndrome; is a lung disease; is a Vascular Malformations; is a Respiratory System Abnormalities
Evidence codes: IAGP association of genotype and phenotype; ISS sequence or structural similarity

Genes annotated directly (7):
- ANKRD1 (ankyrin repeat domain 1): IAGP from ClinVar PMID:24033266
- GART (phosphoribosylglycinamide formyltransferase, phosphoribosylglycinamide synthetase, phosphoribosylaminoimidazole synthetase): IAGP from ClinVar PMID:32641753
- IFT88 (intraflagellar transport 88): ISS from MouseDO
- MYRF (myelin regulatory factor): IAGP from ClinVar; IAGP from ClinVar PMID:25741868
- PDGFRA (platelet derived growth factor receptor alpha): ISS from MouseDO
- PIK3C2G (phosphatidylinositol-4-phosphate 3-kinase catalytic subunit type 2 gamma): IAGP from ClinVar PMID:32641753
- SMAD2 (SMAD family member 2): IAGP from ClinVar
